# Behr syndrome

Organism: Homo sapiens
Source: Rat Genome Database disease ontology annotations
Evidence codes: EXP inferred from experiment; IAGP association of genotype and phenotype

A nervous system disease characterized by early-onset optic atrophy, ataxia, pyramidal signs, spasticity, and intellectual disability that has material basis in homozygous or compound heterozygous mutation in the OPA1 gene on chromosome 3q29.

Genes annotated directly (1):
- OPA1 (OPA1 mitochondrial dynamin like GTPase): EXP from CTD; IAGP from ClinVar; IAGP from OMIM; 6 more

Identifier: DOID:0111580
Synonyms: ABORTIVE CEREBELLAR ATAXIA; Abortive cerebellar ataxia (BEHRS); BEHRS; infantile hereditary optic atrophy, Behr complicated form of; infantile hereditary optic atrophy, with neurologic abnormalities; optic atrophy in early childhood, associated with ataxia, spasticity, mental retardation, and posterior column sensory loss
Parent terms: is a autosomal recessive disease; is a intellectual disability; is a syndrome; is a optic atrophy; is a Hearing Loss; is a Ataxia; is a Spasm
